Organism: Danio rerio
Source: Gene Ontology annotations
Aspect: molecular function
Evidence codes: IEA electronic annotation

Genes annotated directly: enables, IEA (6):
prkg1b, prkg2l, prkg1l, prkg3, prkg2, prkg1a

GO term: cGMP-dependent protein kinase activity
cGMP dependent catalysis of the reaction: ATP + a protein = ADP + a phosphoprotein.
Identifier: GO:0004692
Parent terms: is a cyclic nucleotide-dependent protein kinase activity
